Organism: Homo sapiens
Source: Gene Ontology annotations
Aspect: biological process
Evidence codes: IDA direct assay

Genes annotated directly (1):
- ALDH1A1 (aldehyde dehydrogenase 1 family member A1): involved in, IDA PMID:17175089

GO term: fructosamine catabolic process
The chemical reactions and pathways resulting in the breakdown of fructosamine, a fructose molecule containing an amino group in place of a hydroxyl group.
Identifier: GO:0030392
Synonyms: fructosamine breakdown; fructosamine catabolism; fructosamine degradation
Parent terms: is a fructosamine metabolic process; is a amino sugar catabolic process
